placenta blood vessel development (GO:0060674)
Mus musculus, miEAA, GO Annotations indirect mature

microRNAs (39):
mmu-miR-1188-5p, mmu-miR-129-1-3p, mmu-miR-129-2-3p, mmu-miR-143-5p, mmu-miR-150-5p, mmu-miR-15a-5p, mmu-miR-181a-5p, mmu-miR-1896, mmu-miR-1903, mmu-miR-1952, mmu-miR-1970, mmu-miR-1971, mmu-miR-1981-5p, mmu-miR-200a-3p, mmu-miR-200b-3p, mmu-miR-214-3p, mmu-miR-297a-5p, mmu-miR-302a-3p, mmu-miR-3064-5p, mmu-miR-3083-5p, mmu-miR-3085-3p, mmu-miR-3086-3p, mmu-miR-3094-5p, mmu-miR-30e-5p, mmu-miR-3110-5p,
mmu-miR-324-3p, mmu-miR-324-5p, mmu-miR-340-5p, mmu-miR-343, mmu-miR-3473b, mmu-miR-3473c, mmu-miR-483-5p, mmu-miR-5125, mmu-miR-5127, mmu-miR-599, mmu-miR-698-3p, mmu-miR-758-3p, mmu-miR-761, mmu-miR-9-5p
